Organism: Mus musculus
Source: CellMarker 2.0
Tissue: Liver
Condition: normal

Marker genes (4):
- Actin alpha 2: experiment (PMID 32145072)
- Acta2 (actin alpha 2, smooth muscle, aorta): reported as alphaSMA; experiment (PMID 9828215)
- Nt5e (5' nucleotidase, ecto): reported as CD73; experiment (PMID 22899823)
- desmin: experiment (PMID 9828215)

Cell type: Myofibroblast, Liver
Cell Ontology: CL:0000186
Papers: Primary rat and mouse hepatic stellate cells express the macrophage inhibitor cytokine interleukin-10 during the course of activation In vitro. Hepatology (Baltimore, Md.) 1998 (PMID 9828215) | Activated hepatic stellate cells upregulate transcription of ecto-5'-nucleotidase/CD73 via specific SP1 and SMAD promoter elements. American journal of physiology. Gastrointestinal and liver physiology 2012 (PMID 22899823) | Transcriptional Dynamics of Hepatic Sinusoid-Associated Cells After Liver Injury. Hepatology (Baltimore, Md.) 2020 (PMID 32145072)
